Relations of Homo sapiens TMTC1 in MSigDB transcription factor motif sets, through Pathway Commons

TMTC1 has its expression controlled by AR; ESRRA; HIF1A; POU1F1.